Organism: Gallus gallus
Source: Gene Ontology annotations
Aspect: biological process
Evidence codes: IEA electronic annotation

Genes annotated directly (2):
- SLC9A3R1 (SLC9A3 regulator 1): involved in, IEA
- EZR (ezrin): involved in, IEA

Further genes annotated to more specific terms (1):
- ESPN (espin)

GO term: microvillus assembly
Formation of a microvillus, a thin cylindrical membrane-covered projection on the surface of a cell.
Identifier: GO:0030033
Parent terms: is a microvillus organization; is a plasma membrane bounded cell projection assembly
Child terms with annotated genes: microvillar actin bundle assembly (1)
